# GLI3 (GLI family zinc finger 3)

Organism: Homo sapiens
Source: ChEA3 tissue library, lung
Content: genes co-expressed with the factor in samples of this tissue

Co-expressed genes (300):
ATP1A2, RP11-713H12.1, RPS3AP40, CTB-1048E9.7, RP11-7G12.1, GYG2, AC009961.2, UPF3AP3, IL40, MAK, AC016691.2, USHBP1, RTN3P1, RP11-345K20.2, DIP2A, GOLGA6L22, RP11-555K12.1, AC010886.2, ADAMTS5, CEP250, CCDC8, ANOS2P, CCDC50, ZNF721, C8orf74,
DSTYK, MAGI1, KIAA1217, SLC4A5, FLCN, RBFOX2, ZNF583, CPED1, NYNRIN, PRR13P5, ZCCHC24, SPESP1, NID1, DGKH, RPS6KA3, STXBP5, MMP23B, SLC25A4, RP11-401L13.4, RP11-7D5.2, TBX5, RHOJ, NPHP3, ADGRG4, RPL23AP21,
CAMK2D, PIEZO2, FAT4, LONP2, TCF21, PCDHGB7, LAMA4, TSPAN5, MEF2A, SEPTIN12, PRDM5, EXOC5, PXYLP1, OSR1, PTPRG, TEX13C, SH3PXD2A, COL16A1, FCRL1, TBX2, WDR17, ZNF532, COL3A1, FREM1, ROR2,
PTPN14, LUC7L, SEMA6D, PTPRD, ZNF423, NOTCH3, FTLP10, ANKRD50, DDR2, FBXL7, FERMT2, CDH11, FAP, ADGRA2, GAP43, BMPR2, EDNRA, SOX5, GNPTG, SHISAL2A, ZBTB8A, MXRA7, PCDHGA9, FBN1, ADGRL2,
NREP, CNTN3, RPL7P41, AIM2, TSHZ3, PALM2AKAP2, UNC5C, FRMD4A, HECTD2, ZNF737, DAAM2, KCTD10, ITSN1, SVEP1, PEG3, ADAMTS2, ZNF554, COL14A1, MTCO1P11, CARF, MED15P9, EPB41L2, RSPO2, TSPAN9, SULT1C4,
MEIS1, AUTS2, MEOX2, TCF4, ZNF462, ZNF717, PNPLA1, VCAN, YAP1, DCHS1, PCDHGC3, PARD3B, COL5A1, ZNF521, INSYN1, B3GNT4, MYLK, PCDH18, SAMD5, RP11-548H18.2, PDGFRA, FZD1, TCAF1, SNAI2, LIFR,
TANC1, PRDM6, COL6A3, EVC, ZNF608, TGFB3, DOCK1, ZKSCAN1, FARP1, IGHVII-20-3, HOXB3, NDN, GAB1, NPIPA2, AFF4, ARHGAP28, MPDZ, RUNX1T1, MACROH2A1, MRC2, PTCH1, LRP1, BACE1, POSTN, MEIS2,
WDFY3, EMILIN1, SULT1E1, ARHGEF40, TINCR, C6orf163, RHOBTB3, ZNF436, ROBO2, WNT2, DENND2A, OR7E13P, AKAP11, HMCN1, CLASP1, MTATP6P27, FMNL3, SGIP1, MTND1P23, PRSS35, FSTL1, TSHZ2, MAML2, ARHGEF12, PARVA,
LRCH2, OSBPL10, RASL12, PRICKLE2, SESN3, NR2C2, TPT1P6, KANK2, UBXN7, DST, MOXD1, PLAGL1, MCC, RASSF8, ADD1, PAPOLA, TBX3, LAMA2, DENND2B, ADAMTS7, EFS, CYP4V2, SMAD5, ADAMTS15, NHSL1,
EP300, POGLUT3, FAT1, CLIC4, HEG1, MMP2, ZNF516, CTTNBP2, MCCC2, GUCY1A2, CPXM1, MTCO1P22, DNAAF6, PCNX4, COL4A1, ARHGEF17, TNFRSF19, MYH10, FREM2, ZMYM4, KIDINS220, PGAP1, SCAI, ZFYVE9, NR2F1,
ANTXR1, DACT1, SH3PXD2B, PDZRN3, COL12A1, APC, CLMP, MISO1, OTUD7B, PCDH7, ZNF354C, NOTCH2, HEPH, FRY, SLC4A4, AHRR, ADGRB3, PCOLCE, TTC28, VSTM4, LTBP1, COL4A5, AC013461.1, GAPDHP66, USP46,
DNAAF9, PTPRS, NES, MMP14, COL24A1, PCDHGB8P, PLPPR4, ZNF300P1, MTCL2, ACACB, COL6A2, CEP19, SETBP1, DENND5B, TOP2B, PRKG1, HMGB1P8, SASH1, AC007969.5, BNC2, ZNF492, NPR2, ATP8B2, MECOM, LRRC77P
